Organism: Homo sapiens
Source: Alliance of Genome Resources disease annotations
Evidence codes: IAGP association of genotype and phenotype

Associated genes (1):
- SPTSSA (serine palmitoyltransferase small subunit A): implicated, IAGP

Disease: hereditary spastic paraplegia 90B
A hereditary spastic paraplegia characterized by motor impairment and progressive lower limb spasticity that has material basis in homozygous mutation in the SPTSSA gene on chromosome 14q13.1.
Identifier: DOID:0070460
Synonyms: spastic paraplegia 90B, autosomal recessive; SPG90B
Parent terms: is a autosomal dominant disease; is a autosomal recessive disease; is a hereditary spastic paraplegia
